ZNF30-AS1
Homo sapiens, Enrichr library lncHUB lncRNA Co-Expression

Set type: genes whose expression correlates most with the named gene across public RNA-seq samples
Resource: https://amp.pharm.mssm.edu/lnchub/

Genes (100):
- CLIP3 (CAP-Gly domain containing linker protein 3)
- PARP11 (poly(ADP-ribose) polymerase family member 11)
- ZNF425 (zinc finger protein 425)
- SMARCD3 (SWI/SNF related BAF chromatin remodeling complex subunit D3)
- PNMA1 (PNMA family member 1)
- RFTN2 (raftlin family member 2)
- ZNF429 (zinc finger protein 429)
- GRIK4 (glutamate ionotropic receptor kainate type subunit 4)
- ZNF559-ZNF177 (ZNF559-ZNF177 readthrough)
- CBY3 (chibby family member 3)
- DDX25 (DEAD-box helicase 25)
- TLCD5 (TLC domain containing 5)
- BBS2 (Bardet-Biedl syndrome 2)
- ZNF792 (zinc finger protein 792)
- RIC3 (RIC3 acetylcholine receptor chaperone)
- PTPRA (protein tyrosine phosphatase receptor type A)
- CASTOR3P (CASTOR family member 3, pseudogene)
- RTN3 (reticulon 3)
- HPN (hepsin)
- IQCK (IQ motif containing K)
- ZNF843 (zinc finger protein 843)
- USP30 (ubiquitin specific peptidase 30)
- SLC25A26 (solute carrier family 25 member 26)
- PCDHGB3 (protocadherin gamma subfamily B, 3)
- TSPYL4 (TSPY like 4)
- ZDHHC15 (zDHHC palmitoyltransferase 15)
- ZSCAN26 (zinc finger and SCAN domain containing 26)
- PEX12 (peroxisomal biogenesis factor 12)
- SALL2 (spalt like transcription factor 2)
- ZSCAN18 (zinc finger and SCAN domain containing 18)
- PURG (purine rich element binding protein G)
- ZNF568 (zinc finger protein 568)
- GTF2IRD2B (GTF2I repeat domain containing 2B)
- APC2 (APC regulator of Wnt signaling pathway 2)
- ZNF853 (zinc finger protein 853)
- COA5 (cytochrome c oxidase assembly factor 5)
- ZNF471 (zinc finger protein 471)
- FAM218A (family with sequence similarity 218 member A)
- CCDC121 (coiled-coil domain containing 121)
- ACYP2 (acylphosphatase 2)
- MAPT (microtubule associated protein tau)
- CTNND2 (catenin delta 2)
- ZNF512 (zinc finger protein 512)
- GPM6A (glycoprotein M6A)
- ZNF835 (zinc finger protein 835)
- THRA (thyroid hormone receptor alpha)
- ZNF454 (zinc finger protein 454)
- TRAM1L1 (translocation associated membrane protein 1 like 1)
- NOVA1 (NOVA alternative splicing regulator 1)
- QKI (QKI, KH domain containing RNA binding)
- FAM168A (family with sequence similarity 168 member A)
- ATAT1 (alpha tubulin acetyltransferase 1)
- SRGAP3 (SLIT-ROBO Rho GTPase activating protein 3)
- CDKL3 (cyclin dependent kinase like 3)
- VPS52 (VPS52 subunit of GARP complex)
- HDHD2 (haloacid dehalogenase like hydrolase domain containing 2)
- FXYD7 (FXYD domain containing ion transport regulator 7)
- USF2 (upstream transcription factor 2, c-fos interacting)
- SMARCC2 (SWI/SNF related BAF chromatin remodeling complex subunit C2)
- ZNF677 (zinc finger protein 677)
- DCLK2 (doublecortin like kinase 2)
- SYT11 (synaptotagmin 11)
- ZNF285 (zinc finger protein 285)
- FAM120C (family with sequence similarity 120 member C)
- GRAMD1A (GRAM domain containing 1A)
- DNAJC18 (DnaJ heat shock protein family (Hsp40) member C18)
- ZNF30 (zinc finger protein 30)
- FBXO21 (F-box protein 21)
- ZMYM3 (zinc finger MYM-type containing 3)
- NCAM1 (neural cell adhesion molecule 1)
- NFIX (nuclear factor I X)
- GRIK5 (glutamate ionotropic receptor kainate type subunit 5)
- ZNF302 (zinc finger protein 302)
- KIF1B (kinesin family member 1B)
- GPRC5B (G protein-coupled receptor class C group 5 member B)
- NLGN2 (neuroligin 2)
- SCD5 (stearoyl-CoA desaturase 5)
- CLCN6 (Cl-/H+ antiporter 6)
- ZNF135 (zinc finger protein 135)
- ZFP2 (ZFP2 zinc finger protein)
- ZNF862 (zinc finger protein 862)
- CRTC1 (CREB regulated transcription coactivator 1)
- BBS1 (Bardet-Biedl syndrome 1)
- WASF3 (WASP family member 3)
- MORN4 (MORN repeat containing 4)
- ANKRD6 (ankyrin repeat domain 6)
- ZSCAN30 (zinc finger and SCAN domain containing 30)
- TIGD7 (tigger transposable element derived 7)
- ZFP3 (ZFP3 zinc finger protein)
- AMN1 (antagonist of mitotic exit network 1 homolog)
- MAPK8IP1 (mitogen-activated protein kinase 8 interacting protein 1)
- ZNF501 (zinc finger protein 501)
- ZNF177 (zinc finger protein 177)
- ICA1L (islet cell autoantigen 1 like)
- ZNF599 (zinc finger protein 599)
- GPR173 (G protein-coupled receptor 173)
- PEA15 (proliferation and apoptosis adaptor protein 15)
- ID4 (inhibitor of DNA binding 4)
- ZNF181 (zinc finger protein 181)
- SYNGAP1 (synaptic Ras GTPase activating protein 1)
